Organism: Mus musculus
Source: Alliance of Genome Resources disease annotations
Evidence codes: IEA electronic annotation; TAS traceable author statement

Associated genes (1):
- Sgce (sarcoglycan, epsilon): implicated, TAS (Sgce<tm1.2Yql>) PMID:22040906; TAS (Sgce<tm1.2Yql>) PMID:16099459 | implicated via orthology, IEA based on SGCE (Hsa)

Disease: myoclonic dystonia 11
A myoclonic dystonia that is characterized by myoclonic jerks affecting mostly proximal muscles, and has material basis in autosomal dominant inheritance of heterozygous mutation in the epsilon-sarcoglycan gene (SGCE) on chromosome 7q21.
Identifier: DOID:0090034
Synonyms: dystonia 11; DYT11; SGCE-related condition; SGCE-RELATED DISORDERS
Parent terms: is a autosomal dominant disease; is a myoclonic dystonia
